# LYSMD1

Organism: Homo sapiens
Source: miEAA, miRTarBase mature

microRNAs (3):
hsa-miR-148b-3p, hsa-miR-221-3p, hsa-miR-148a-3p
